GO0048468 cell development
Mus musculus, miEAA, miRWalk GO mature

microRNAs (19):
- mmu-miR-122-5p
- mmu-miR-124-3p
- mmu-miR-125b-5p
- mmu-miR-146a-5p
- mmu-miR-155-5p
- mmu-miR-15a-5p
- mmu-miR-17-5p
- mmu-miR-181a-5p
- mmu-miR-1a-3p
- mmu-miR-206-3p
- mmu-miR-26b-5p
- mmu-miR-30e-5p
- mmu-miR-324-5p
- mmu-miR-326-3p
- mmu-miR-340-5p
- mmu-miR-362-5p
- mmu-miR-425-5p
- mmu-miR-466h-5p
- mmu-miR-7b-5p
